# Neural progenitor cell, Embryo

Organism: Homo sapiens
Source: CellMarker 2.0
Tissue: Embryo
Condition: normal

Marker genes (3):
- CDH6 (cadherin 6): experiment (PMID 31956040)
- SOX1 (SRY-box transcription factor 1): experiment (PMID 31956040)
- SOX2 (SRY-box transcription factor 2): experiment (PMID 31956040)

Cell Ontology: CL:0011020
Papers: Self-Organizing 3D Human Trunk Neuromuscular Organoids. Cell stem cell 2020 (PMID 31956040)
